autoinflammatory disease
Xenopus tropicalis, Alliance of Genome Resources disease annotations

A primary immunodeficiency disease that is characterized by the activation of innate immune cells without an infection or injury being present, thus kickstarting the release of cytokines and other immune responses, causing fever and inflammation.

Identifier: DOID:0051000
Parent terms: is a primary immunodeficiency disease; is a Fever; is a Inflammation
Child terms with annotated genes: proteasome-associated autoinflammatory syndrome (7); autoinflammation, panniculitis, and dermatosis syndrome (1); neonatal nephrocutaneous inflammatory syndrome (1); neonatal inflammatory skin and bowel disease 1 (1); Majeed syndrome (1); TNF receptor-associated periodic syndrome (1); familial cold autoinflammatory syndrome (8); Hereditary Autoinflammatory Diseases (105)
Evidence codes: IEA electronic annotation

Associated genes (2):
- htr1a (5-hydroxytryptamine (serotonin) receptor 1A, G protein-coupled): implicated via orthology, IEA based on HTR1A (Hsa)
- socs1 (suppressor of cytokine signaling 1): implicated via orthology, IEA based on SOCS1 (Hsa)

Further genes annotated to more specific terms (108):
ace adam17 adipoq apcs.2 apcs.3 cat cat.2 cat.3 ccr2 cd40lg cfb cpb2 crp.1 crp.2 ctla4 cyp1a1 cyp3a4 dhcr7 edn1 egfr f2 f5 fas fut1 fut2
hmox1 ifng igf1 ikbkg il10 il18 il1b il21r il6 il6st irf8 itga2 itgad LOC100485927 LOC100486737 LOC100487812 LOC100491706 LOC100493406 LOC100494743 LOC100494903 LOC100495962 LOC100496716 LOC100497569 LOC100497748 LOC101735096
LOC105946938 LOC108644478 LOC116406858 LOC116406860 LOC116407803 lpin2 lyst mbl2 mhc1-uaa mhc1-uca mhc2-dab mhc2-dma mhc2-dmb mmp2 mmp9.2 mthfr nlrc4 nlrp12 nlrp3l nos3 otulin pik3cg plcg2 plg pomc
pomp pon2 proz psmb11 psmb4 psmb5 psmb7.2 psmb8 psmg2 ptpn22 rnf31 serpine1 slc11a1 sod1 stat3 stat3.2 stat4 sting1 tgfb1 thbd tlr2 tlr3 tlr8 tnf tnfrsf1a
vdr vegfa vegfb vim vwf wdfy3 wdfy4 XB22062350
